Organism: Homo sapiens
Source: Human Phenotype Ontology gene annotations

Genes with this phenotype in their diseases (33):
- AFF4 (ALF transcription elongation factor 4): Cognitive impairment-coarse facies-heart defects-obesity-pulmonary involvement-short stature-skeletal dysplasia syndrome (ORPHA:444077, occasional)
- ATP6V1B2 (ATPase H+ transporting V1 subunit B2): DOORS syndrome (ORPHA:79500, very frequent)
- CLEC7A (C-type lectin domain containing 7A): Chronic mucocutaneous candidiasis (ORPHA:1334, very frequent)
- COL7A1 (collagen type VII alpha 1 chain): Dystrophic epidermolysis bullosa pruriginosa (ORPHA:89843, occasional); Localized dystrophic epidermolysis bullosa, pretibial form (ORPHA:79410, frequent)
- CSTB (cystatin B): Autosomal recessive hypohidrotic ectodermal dysplasia (ORPHA:248, very frequent)
- CTNNB1 (catenin beta 1): Acrofacial dysostosis, Weyers type (ORPHA:952, very frequent)
- EDAR (ectodysplasin A receptor): Autosomal recessive hypohidrotic ectodermal dysplasia (ORPHA:248, very frequent)
- EDARADD (EDAR associated via death domain): Autosomal recessive hypohidrotic ectodermal dysplasia (ORPHA:248, very frequent)
- EVC (EvC ciliary complex subunit 1): Acrofacial dysostosis, Weyers type (ORPHA:952, very frequent)
- EVC2 (EvC ciliary complex subunit 2): Acrofacial dysostosis, Weyers type (ORPHA:952, very frequent)
- FERMT1 (FERM domain containing kindlin 1): Kindler epidermolysis bullosa (ORPHA:2908, frequent)
- GJB2 (gap junction protein beta 2): Keratoderma hereditarium mutilans (ORPHA:494, occasional)
- IFT122 (intraflagellar transport 122): Cranioectodermal dysplasia (ORPHA:1515, very frequent)
- IFT43 (intraflagellar transport 43): Cranioectodermal dysplasia (ORPHA:1515, very frequent)
- IFT52 (intraflagellar transport 52): Cranioectodermal dysplasia (ORPHA:1515, very frequent)
- IL17F (interleukin 17F): Chronic mucocutaneous candidiasis (ORPHA:1334, very frequent)
- IL17RA (interleukin 17 receptor A): Chronic mucocutaneous candidiasis (ORPHA:1334, very frequent)
- IL17RC (interleukin 17 receptor C): Chronic mucocutaneous candidiasis (ORPHA:1334, very frequent)
- KIF11 (kinesin family member 11): Microcephaly-chorioretinopathy-lymphedema syndrome (ORPHA:2526, frequent)
- KRT14 (keratin 14): Autosomal recessive generalized epidermolysis bullosa simplex (ORPHA:89838, frequent)
- KRT5 (keratin 5): Autosomal recessive generalized epidermolysis bullosa simplex (ORPHA:89838, frequent)
- PEX1 (peroxisomal biogenesis factor 1): Deafness-enamel hypoplasia-nail defects syndrome (ORPHA:3220, very frequent)
- PEX6 (peroxisomal biogenesis factor 6): Deafness-enamel hypoplasia-nail defects syndrome (ORPHA:3220, very frequent)
- PLCD1 (phospholipase C delta 1): Leukonychia totalis (ORPHA:2387, very frequent)
- RAB3GAP1 (RAB3 GTPase activating protein catalytic subunit 1): Cataract-intellectual disability-hypogonadism syndrome (ORPHA:1387, frequent)
- RAB3GAP2 (RAB3 GTPase activating non-catalytic protein subunit 2): Cataract-intellectual disability-hypogonadism syndrome (ORPHA:1387, frequent); Martsolf syndrome 1 (OMIM:212720)
- TBC1D24 (TBC1 domain family member 24): DOORS syndrome (ORPHA:79500, very frequent)
- TRAF3IP2 (TRAF3 interacting protein 2): Chronic mucocutaneous candidiasis (ORPHA:1334, very frequent)
- UMPS (uridine monophosphate synthetase): Hereditary orotic aciduria (ORPHA:30, frequent)
- WDR19 (WD repeat domain 19): Cranioectodermal dysplasia (ORPHA:1515, very frequent)
- WDR35 (WD repeat domain 35): Cranioectodermal dysplasia (ORPHA:1515, very frequent)
- WNT10A (Wnt family member 10A): Autosomal recessive hypohidrotic ectodermal dysplasia (ORPHA:248, very frequent)
- ZSWIM6 (zinc finger SWIM-type containing 6): Acromelic frontonasal dysplasia (ORPHA:1827, very frequent)

Further genes annotated to more specific terms (132):
- MSX1 (msh homeobox 1)
- RETREG1 (reticulophagy regulator 1)
- TMEM270 (transmembrane protein 270)
- WNT7A (Wnt family member 7A)
- RAB7A (RAB7A, member RAS oncogene family)
- RBPJ (recombination signal binding protein for immunoglobulin kappa J region)
- BHLHA9 (basic helix-loop-helix family member a9)
- NSD1 (nuclear receptor binding SET domain protein 1)
- ARID1A (AT-rich interaction domain 1A)
- ARHGAP31 (Rho GTPase activating protein 31)
- WNK1 (WNK lysine deficient protein kinase 1)
- VPS37D (VPS37D subunit of ESCRT-I)
- RUNX2 (RUNX family transcription factor 2)
- FGFR1 (fibroblast growth factor receptor 1)
- SCO2 (synthesis of cytochrome C oxidase 2)
- MED16 (mediator complex subunit 16)
- KRT74 (keratin 74)
- TELO2 (telomere maintenance 2)
- ELN (elastin)
- SHOC2 (SHOC2 leucine rich repeat scaffold protein)
- SMARCA4 (SWI/SNF related BAF chromatin remodeling complex subunit ATPase 4)
- LMNA (lamin A/C)
- UBAP2L (ubiquitin associated protein 2 like)
- EBF3 (EBF transcription factor 3)
- NOTCH1 (notch receptor 1)
- TBX3 (T-box transcription factor 3)
- DOT1L (DOT1 like histone lysine methyltransferase)
- KCNN3 (potassium calcium-activated channel subfamily N member 3)
- TBL2 (transducin beta like 2)
- EIF4H (eukaryotic translation initiation factor 4H)
- PERP (p53 apoptosis effector related to PMP22)
- ZMPSTE24 (zinc metallopeptidase STE24)
- TBX4 (T-box transcription factor 4)
- FLT4 (fms related receptor tyrosine kinase 4)
- ODC1 (ornithine decarboxylase 1)
- APC (APC regulator of Wnt signaling pathway)
- WRAP53 (WD repeat containing antisense to TP53)
- SOX11 (SRY-box transcription factor 11)
- MAPK1 (mitogen-activated protein kinase 1)
- SCN9A (sodium voltage-gated channel alpha subunit 9)
- CTC1 (CST telomere replication complex component 1)
- SHANK3 (SH3 and multiple ankyrin repeat domains 3)
- ZMYM2 (zinc finger MYM-type containing 2)
- NPM1 (nucleophosmin 1)
- TINF2 (TERF1 interacting nuclear factor 2)
- DPH1 (diphthamide biosynthesis 1)
- NOG (noggin)
- CLIP2 (CAP-Gly domain containing linker protein 2)
- PTBP1 (polypyrimidine tract binding protein 1)
- FKBP6 (FKBP prolyl isomerase family member 6 (inactive))
- BMP2 (bone morphogenetic protein 2)
- RFC2 (replication factor C subunit 2)
- ITGB4 (integrin subunit beta 4)
- NECTIN4 (nectin cell adhesion molecule 4)
- DOCK6 (dedicator of cytokinesis 6)
- DKC1 (dyskerin pseudouridine synthase 1)
- CPT2 (carnitine palmitoyltransferase 2)
- KIF1A (kinesin family member 1A)
- GPC4 (glypican 4)
- USB1 (U6 snRNA biogenesis phosphodiesterase 1)
- PIGF (phosphatidylinositol glycan anchor biosynthesis class F)
- JUP (junction plakoglobin)
- SMARCB1 (SWI/SNF related BAF chromatin remodeling complex subunit B1)
- POLR1A (RNA polymerase I subunit A)
- PRKACA (protein kinase cAMP-activated catalytic subunit alpha)
- SMARCE1 (SWI/SNF related BAF chromatin remodeling complex subunit E1)
- SMARCD1 (SWI/SNF related BAF chromatin remodeling complex subunit D1)
- PORCN (porcupine O-acyltransferase)
- PPP1CB (protein phosphatase 1 catalytic subunit beta)
- GLI1 (GLI family zinc finger 1)
- DPH2 (diphthamide biosynthesis 2)
- TERT (telomerase reverse transcriptase)
- BUD23 (BUD23 rRNA methyltransferase and ribosome maturation factor)
- BAZ1B (bromodomain adjacent to zinc finger domain 1B)
- GDF5 (growth differentiation factor 5)
- DST (dystonin)
- EZH2 (enhancer of zeste 2 polycomb repressive complex 2 subunit)
- PARN (poly(A)-specific ribonuclease)
- HRAS (HRas proto-oncogene, GTPase)
- SMARCA2 (SWI/SNF related BAF chromatin remodeling complex subunit ATPase 2)
- DSP (desmoplakin)
- DPF2 (double PHD fingers 2)
- SET (SET nuclear proto-oncogene)
- ARID2 (AT-rich interaction domain 2)
- TCTN3 (tectonic family member 3)
- KDM1A (lysine demethylase 1A)
- SLC35D1 (solute carrier family 35 member D1)
- SHOX (SHOX homeobox)
- NCF1 (neutrophil cytosolic factor 1)
- HOXA13 (homeobox A13)
- SMARCC2 (SWI/SNF related BAF chromatin remodeling complex subunit C2)
- LMX1B (LIM homeobox transcription factor 1 beta)
- DNAJC30 (DnaJ heat shock protein family (Hsp40) member C30)
- VEGFC (vascular endothelial growth factor C)
- CKAP2L (cytoskeleton associated protein 2L)
- KCNH1 (potassium voltage-gated channel subfamily H member 1)
- CRKL (CRK like proto-oncogene, adaptor protein)
- LIMK1 (LIM domain kinase 1)
- SUZ12 (SUZ12 polycomb repressive complex 2 subunit)
- KLHL24 (kelch like family member 24)
- ACD (ACD shelterin complex subunit and telomerase recruitment factor)
- COL17A1 (collagen type XVII alpha 1 chain)
- INPPL1 (inositol polyphosphate phosphatase like 1)
- EOGT (EGF domain specific O-linked N-acetylglucosamine transferase)
- COL11A1 (collagen type XI alpha 1 chain)
- DLL4 (delta like canonical Notch ligand 4)
- TYMS (thymidylate synthetase)
- ERI1 (exoribonuclease 1)
- NHP2 (NHP2 ribonucleoprotein)
- PPP2R5D (protein phosphatase 2 regulatory subunit B'delta)
- TAF1 (TATA-box binding protein associated factor 1)
- FTO (FTO alpha-ketoglutarate dependent dioxygenase)
- TP63 (tumor protein p63)
- ARID1B (AT-rich interaction domain 1B)
- STX1A (syntaxin 1A)
- WLS (Wnt ligand secretion mediator)
- LRP4 (LDL receptor related protein 4)
- ZIC3 (Zic family zinc finger 3)
- EIF5A (eukaryotic translation initiation factor 5A)
- SOX4 (SRY-box transcription factor 4)
- NOP10 (NOP10 ribonucleoprotein)
- RTEL1 (regulator of telomere elongation helicase 1)
- GTF2IRD2 (GTF2I repeat domain containing 2)
- PRKACB (protein kinase cAMP-activated catalytic subunit beta)
- GTF2I (general transcription factor IIi)
- GTF2IRD1 (GTF2I repeat domain containing 1)
- TERC (telomerase RNA component)
- NECTIN1 (nectin cell adhesion molecule 1)
- DYNC2LI1 (dynein cytoplasmic 2 light intermediate chain 1)
- BCR (BCR activator of RhoGEF and GTPase)
- METTL27 (methyltransferase like 27)
- RIPK4 (receptor interacting serine/threonine kinase 4)

Phenotype: Abnormal toenail morphology
An anomaly of the toenail.
Identifier: HP:0008388
Synonyms: Abnormality of the toenail; Abnormality of the toenails
Parent terms: is a Abnormal nail morphology
Child terms with annotated genes: Dystrophic toenail (21); Aplastic/hypoplastic toenail (119); Thin toenail (1); Malalignment of the great toenail (3); Upslanting toenail (1); Toenail dysplasia (14)
